# SOX9 (SRY-box transcription factor 9)

Organism: Homo sapiens
Source: TFLink, small-scale evidence

Targets (28):
- POU3F2 (POU class 3 homeobox 2): inferred by curator [TRRUST]; PMID 29087512, 15896776
- NKX3-2 (NK3 homeobox 2): inferred by curator [TFactS_via_DoRothea, TFe_via_DoRothEA]; PMID 22458515, 22761861, 19306868
- COL2A1 (collagen type II alpha 1 chain): inferred by curator [TRRUST]; PMID 12713737, 18636947, 18759300, 20039424, 15623506, 29087512 and 1 more
- DCT (dopachrome tautomerase): inferred by curator [TRRUST]; PMID 17702866, 29087512
- AMH (anti-Mullerian hormone): inferred by curator [KEGG_via_DoRothEA, TFe_via_DoRothEA, TRRUST]; PMID 22458515, 27899662, 29087512, 9774680, 11097782
- KLF4 (KLF transcription factor 4): inferred by curator [TRRUST]; PMID 29087512, 18977346
- CDK4 (cyclin dependent kinase 4): chromatin immunoprecipitation assay, inferred by curator [GTRD, TRRUST]; PMID 20651055, 29087512, 27924024
- NES (nestin): inferred by curator [TRRUST]; PMID 29087512, 19845757
- AR (androgen receptor): inferred by curator [TRRUST]; PMID 17234760, 29087512
- RGR (retinal G protein coupled receptor): inferred by curator [ORegAnno]; PMID 26578589, 24634209
- RXFP2 (relaxin family peptide receptor 2): inferred by curator [TRRUST]; PMID 29087512, 19416188
- COL11A2 (collagen type XI alpha 2 chain): inferred by curator [TRRUST]; PMID 12783851, 29087512
- SF1 (splicing factor 1): inferred by curator [TRRUST]; PMID 29087512, 12837698
- SHH (sonic hedgehog signaling molecule): chromatin immunoprecipitation assay, inferred by curator [GTRD, ReMap, TRRUST]; PMID 20569257, 29087512, 29126285, 27924024
- RLBP1 (retinaldehyde binding protein 1): inferred by curator [ORegAnno]; PMID 26578589, 24634209
- RPE65 (retinoid isomerohydrolase RPE65): inferred by curator [ORegAnno]; PMID 26578589, 24634209
- MIA (MIA SH3 domain containing): chromatin immunoprecipitation assay, inferred by curator [GTRD, TRRUST]; PMID 12783851, 29087512, 27924024
- CDKN1A (cyclin dependent kinase inhibitor 1A): inferred by curator [TRRUST]; PMID 20651055, 29087512, 19273910
- NR5A1 (nuclear receptor subfamily 5 group A member 1): inferred by curator [TRRUST]; PMID 29087512, 12837698, 24591553, 11875113
- PRAME (PRAME nuclear receptor transcriptional regulator): inferred by curator [TRRUST]; PMID 29087512, 19273910
- TYR (tyrosinase): inferred by curator [TRRUST]; PMID 17702866, 29087512
- MITF (melanocyte inducing transcription factor): chromatin immunoprecipitation assay, inferred by curator [GTRD, TRRUST]; PMID 17702866, 29087512, 27924024
- HES1 (hes family bHLH transcription factor 1): chromatin immunoprecipitation assay, inferred by curator [GTRD, ReMap, TRRUST]; PMID 19322650, 29087512, 29126285, 27924024
- DCC (DCC netrin 1 receptor): inferred by curator [TRRUST]; PMID 29087512, 19745029
- BEST1 (bestrophin 1): chromatin immunoprecipitation assay, inferred by curator [GTRD, ReMap, TRRUST]; PMID 20530484, 29087512, 29126285, 27924024
- CEACAM1 (CEA cell adhesion molecule 1): inferred by curator [TFe_via_DoRothEA, TRRUST]; PMID 29087512, 22458515, 22209504
- GATD3 (glutamine amidotransferase class 1 domain containing 3): inferred by curator [TRRUST]; PMID 19322650, 29087512
- SOX10 (SRY-box transcription factor 10): inferred by curator [TRRUST]; PMID 29087512, 15896776
